Endothelial Precursor cell:Fetal Liver
Homo sapiens, Enrichr library CellMarker Augmented 2021

Set type: marker genes of a cell type
Resource: http://biocc.hrbmu.edu.cn/CellMarker/

Genes (101):
- MXRA5 (matrix remodeling associated 5)
- GJA5 (gap junction protein alpha 5)
- GPRC5B (G protein-coupled receptor class C group 5 member B)
- SMOC2 (SPARC related modular calcium binding 2)
- SPARCL1 (SPARC like 1)
- RGS7BP (regulator of G protein signaling 7 binding protein)
- CLEC14A (C-type lectin domain containing 14A)
- HEPH (hephaestin)
- SERPING1 (serpin family G member 1)
- SOX17 (SRY-box transcription factor 17)
- ROBO4 (roundabout guidance receptor 4)
- CPXM2 (carboxypeptidase X, M14 family member 2)
- ERG (ETS transcription factor ERG)
- MEDAG (mesenteric estrogen dependent adipogenesis)
- POSTN (periostin)
- CDH11 (cadherin 11)
- LMOD1 (leiomodin 1)
- FREM1 (FRAS1 related extracellular matrix 1)
- ARHGEF15 (Rho guanine nucleotide exchange factor 15)
- SHROOM4 (shroom family member 4)
- ITGA9 (integrin subunit alpha 9)
- RUNX1T1 (RUNX1 partner transcriptional co-repressor 1)
- COL14A1 (collagen type XIV alpha 1 chain)
- PTN (pleiotrophin)
- SEMA6D (semaphorin 6D)
- COL3A1 (collagen type III alpha 1 chain)
- TDRD10 (tudor domain containing 10)
- PCDH17 (protocadherin 17)
- ANGPTL2 (angiopoietin like 2)
- COL1A2 (collagen type I alpha 2 chain)
- RCAN2 (regulator of calcineurin 2)
- ADGRL4 (adhesion G protein-coupled receptor L4)
- MMP2 (matrix metallopeptidase 2)
- CGNL1 (cingulin like 1)
- DOK5 (docking protein 5)
- COL4A1 (collagen type IV alpha 1 chain)
- PAMR1 (peptidase domain containing associated with muscle regeneration 1)
- DPYSL3 (dihydropyrimidinase like 3)
- KDR (kinase insert domain receptor)
- ZNF521 (zinc finger protein 521)
- CXCL12 (C-X-C motif chemokine ligand 12)
- SPARC (secreted protein acidic and cysteine rich)
- RNASE1 (ribonuclease A family member 1, pancreatic)
- GJA4 (gap junction protein alpha 4)
- GJA1 (gap junction protein alpha 1)
- LYVE1 (lymphatic vessel endothelial hyaluronan receptor 1)
- CDH5 (cadherin 5)
- ADGRF5 (adhesion G protein-coupled receptor F5)
- TRIL (TLR4 interactor with leucine rich repeats)
- SLCO2A1 (solute carrier organic anion transporter family member 2A1)
- PDGFRA (platelet derived growth factor receptor alpha)
- ISLR (immunoglobulin superfamily containing leucine rich repeat)
- APLNR (apelin receptor)
- ADAMTS9 (ADAM metallopeptidase with thrombospondin type 1 motif 9)
- C1QTNF5 (C1q and TNF related 5)
- SNCAIP (synuclein alpha interacting protein)
- SORBS2 (sorbin and SH3 domain containing 2)
- PTPRD (protein tyrosine phosphatase receptor type D)
- FRZB (frizzled related protein)
- RASL12 (RAS like family 12)
- MYCT1 (MYC target 1)
- VWF (von Willebrand factor)
- PREX2 (phosphatidylinositol-3,4,5-trisphosphate dependent Rac exchange factor 2)
- RAMP2 (receptor activity modifying protein 2)
- PCDH18 (protocadherin 18)
- CD34 (CD34 molecule)
- TMEM47 (transmembrane protein 47)
- TIE1 (tyrosine kinase with immunoglobulin like and EGF like domains 1)
- COL21A1 (collagen type XXI alpha 1 chain)
- GNA14 (G protein subunit alpha 14)
- RGS5 (regulator of G protein signaling 5)
- FGD5 (FYVE, RhoGEF and PH domain containing 5)
- PRKG1 (protein kinase cGMP-dependent 1)
- LAMA2 (laminin subunit alpha 2)
- KALRN (kalirin RhoGEF kinase)
- SORBS1 (sorbin and SH3 domain containing 1)
- TEK (TEK receptor tyrosine kinase)
- BCL6B (BCL6B transcription repressor)
- PLPP3 (phospholipid phosphatase 3)
- CYYR1 (cysteine and tyrosine rich 1)
- IGFBP5 (insulin like growth factor binding protein 5)
- AQP1 (aquaporin 1 (Colton blood group))
- PROM1 (prominin 1)
- FLT1 (fms related receptor tyrosine kinase 1)
- ZNF423 (zinc finger protein 423)
- SULF1 (sulfatase 1)
- IL33 (interleukin 33)
- ECSCR (endothelial cell surface expressed chemotaxis and apoptosis regulator)
- FAM162B (family with sequence similarity 162 member B)
- NYNRIN (NYN domain and retroviral integrase containing)
- RHOJ (ras homolog family member J)
- THY1 (Thy-1 cell surface antigen)
- FBXL7 (F-box and leucine rich repeat protein 7)
- TCEAL7 (transcription elongation factor A like 7)
- LDB2 (LIM domain binding 2)
- BGN (biglycan)
- SFRP2 (secreted frizzled related protein 2)
- EDNRB (endothelin receptor type B)
- ADGRL2 (adhesion G protein-coupled receptor L2)
- FMOD (fibromodulin)
- PLSCR4 (phospholipid scramblase 4)
